Organism: Homo sapiens
Source: Harmonizome dataset GDSC Cell Line Gene Expression Profiles
Set type: cell line
Association: gene-cell line associations by differential expression of gene across cell lines
Measurement: gene expression by microarray

High expression (232):
KRT10, GSTM2, BEST2, GSTM1, OR7A5, SULT1E1, TCEAL4, PIGG, PSCA, SCEL, SFTPC, UPK1B, MAPK6, CYP4B1, CHCHD7, DNAJC15, SERPINB13, HAMP, TXNRD1, PLAAT2, SLC15A2, SATL1, NFYB, ELOVL5, TSC22D3,
TP53I3, SPCS1, RPS6KB1, GRID2, ITM2B, CDKN1C, ABHD5, ANXA2P3, FKBP5, PRKAG2, TCHH, SRP14, TCEAL1, PPP2R3A, APBB2, ALPP, SPRR1B, HSD11B2, CLN5, MTUS2, HERC3, CES2, PLAG1, PTPN21, H2BC4,
ANXA2, ANAPC13, USP15, DUSP1, DPP3, ARPC3, NPEPPS, ACSL1, PLA2R1, MTMR7, CDK11A, SULT2A1, CYP7B1, PNMT, ALOX15B, PERP, MAOA, FLRT3, AHNAK, MORF4L2, FCGR3B, CILP, SLC29A3, PDCD10, SULT1B1,
COBLL1, HTATIP2, TFG, SPRY4, PI3, GLTP, H2BC17, CLIC3, ASAP3, PINK1, SERPINB5, NAT8B, GHR, ADAM29, ZBTB25, KCNQ1DN, TMOD3, KLRD1, CATR1, ADORA3, GLUL, UBC, MYOD1, KIR2DS5, CDA,
ZBTB16, NABP1, TSC22D2, BCL2L2, KDM2A, KRT13, APOB, TM6SF2, TRIM29, PTGES, HPSE, SCNN1B, RBBP9, CNBP, KLHL1, TRPC2, RIOK3, TGM1, TBR1, TMEM9B, SLC2A1, ERCC6, ODAM, TJP1, ELOB,
TPRA1, TOB1, CHAD, SERINC3, HOXC13, VPS4B, CLDN1, SUCLG1, ZNF185, RCE1, ERCC5, TRPC7, NPTN, DGCR11, STK3, ANXA2P1, ACSL3, TRMT112, RAC1, CLTB, PTPN11, TUBD1, UPK2, RNF13, BAIAP2,
GLT8D1, TIPARP, TMEM165, UNC93B1, PSG6, ATP6V0E1, CHMP3, CSHL1, SLC31A2, RGCC, COQ8B, NEUROD4, PSORS1C1, BTG1, HSPH1, KRT4, CDR2L, PRDX6, LYVE1, SLC18A3, ZNF652, RNF121, ACTL7B, SAMD4A, NCOA4,
LIN7B, GP6, HCG4B, SPRR1A, TRHR, CELA3A, SLC13A1, BACH1, GPR21, DSG3, HSD3B1, NDUFB5, OR7C1, PSG4, TNNT2, CLEC7A, CTRB2, OVOL2, CTTN, STX12, ARHGEF3, EXOC1, GSTP1, PLA2G2E, KIR2DL5A,
HOXB1, AFF1, DNAI1, DCN, B4GALT4, SLC17A2, GGH, RAB2A, SLC35A3, ALDH3B1, HCAR3, NIPAL2, LY6G6C, IL18, TALDO1, MAFB, KLHL29, PLEC, SCP2, S100A10, TAF13, HNRNPH2, IVL, TFRC, RSPH6A,
FTH1P5, CDH16, LMO7, KRT24, FKBP2, ZFP36, APOC4

Low expression (201):
BYSL, NUDT3, IFNAR2, NAGA, GDF11, TMEM92, SNRNP200, RNF31, LSM7, ATP8B2, MAP1S, NOL6, DNM2, PRCC, URB2, GINS4, PSPH, SETD1A, POLRMT, XPO4, ARHGEF2, TIMM17B, KLHL23, EML4, OTUD3,
PRR3, CCT7, PPP4R2, ORC5, DDX18, GRWD1, TYW1, FRY, MDC1, CAPN10, PTP4A3, CLPP, DOK2, NINJ1, DIP, TMCO6, CEP164, USP21, NT5C2, VARS1, FARSA, NFYA, PFDN2, PTCD1, HARS1,
CEBPZ, OGFOD1, EIF4EBP1, SAFB, TRIM27, KAT2A, AXIN1, POLD3, CUTC, PRMT7, TRAPPC12, ZNF696, MAT2A, ZNF506, ASNSD1, ST3GAL2, PHF10, SLC25A23, TAGLN, PIP4K2B, DDX56, TFB1M, TNFRSF14, DOCK4, PRR7,
MCM6, TRDMT1, GPS2, PQBP1, TUBGCP2, UBTF, TFPT, TBP, CCDC15, PREB, DDX50, MADD, CDK16, TNRC6B, ZNF516, HDAC4, RALA, CLIP2, SEMA4F, MARCKSL1, HAX1, CCT6A, CDC5L, UBA1, AGPAT3,
ELK1, FMOD, RWDD2A, LIG1, DHPS, LSM4, KPNB1, MSH5, BCL7B, SSR2, ILKAP, EXOSC9, TCOF1, GARS1, EPS15L1, MTR, ZNF3, CEP43, ZNF668, ATF5, NCAPG2, LSM2, PATZ1, TMEM39B, SNRPG,
PRPF40A, CMTR1, PDCD11, POLD2, PIGQ, CENPI, GRK5, IFNGR2, OSTM1, ALG12, TUBG1, IGFLR1, MRPS18A, MCRS1, RPP30, PTCD3, HAUS7, ECSIT, DEGS1, CPAP, PPM1G, CRTC3, TMEM131L, CEP131, STX1A,
AKAP8L, FHOD1, HSP90AB1, PAFAH1B3, CHD1L, ADAR, SMYD5, MTHFD2, VHL, SUV39H1, RO60, MCF2L, SLC1A4, LONP1, WDR76, ZNF202, PYCR1, CNPY3, EIF4A1, RAB3A, ZNF318, HTRA2, FBXO11, RNASEH2A, SETD5,
FASTKD4, PSRC1, ETV6, ASRGL1, MPP2, BTRC, CKS1B, PREP, ACAT1, MYBL2, MGC12488, FLOT1, TXNDC5, SMARCA5, CPSF4, CTPS1, E2F5, HP, PLD3, ATXN2L, IQGAP2, HSPA9, GART, TUBGCP5, MYO15B,
PPIE

Set: CAL-39
disease: carcinoma, squamous cell (Cell Line Ontology, CLO_0002184)
